Zxdb
Mus musculus, miEAA, NPInter mature

microRNAs (14):
mmu-miR-146a-5p mmu-miR-146b-3p mmu-miR-1955-5p mmu-miR-24-1-5p mmu-miR-337-3p mmu-miR-423-3p mmu-miR-5124b mmu-miR-574-3p mmu-miR-6361 mmu-miR-6369 mmu-miR-6410 mmu-miR-6413 mmu-miR-693-3p mmu-miR-873a-5p
